EGF-domain serine glucosyltransferase activity
Bos taurus, Gene Ontology annotations

Catalysis of the reaction: UDP-alpha-D-glucose + [protein with EGF-like domain]-L-serine = UDP + [protein with EGF-like domain]-3-O-(beta-D-glucosyl)-L-serine.

Identifier: GO:0140561
Parent terms: is a UDP-glucosyltransferase activity
Aspect: molecular function
Evidence codes: IEA electronic annotation; ISS sequence or structural similarity

Genes annotated directly (1):
- POGLUT1 (protein O-glucosyltransferase 1): enables, IEA; ISS
